Organism: Homo sapiens
Source: ChEA3 tissue library, innate immunity
Content: genes co-expressed with the factor in samples of this tissue

Co-expressed genes (300):
LINC03042, CA6, LINC00933, RERG, ZNF233, BPIFB1, LIPC, GRM6, FAM153CP, AOPEP, BNIPL, DSG3, C1QTNF9, KCNG4, CYP1A2, ZFP42, EFCAB3, ZNF321P, PRDM5, PROM2, TMC7, DENND2C, RP11-231P20.2, EFCAB11, AC007040.11,
TTLL9, AC083899.1, AGMO, TRPM6, A2ML1, TTPA, ZNF716, RP11-307A17.2, AP003068.18, IZUMO1, PTPN3, PDE11A, CCL28, WFDC1, GTF2IP7, TRIM58, MANSC1, FLG2, P2RX5-TAX1BP3, KIF6, GLIPR1L2, P2RX6, RP11-58E21.1, FNBP1P1, NOS1,
PDE4C, FLT3LG, SLC1A6, ACOXL, CTD-2554C21.2, RP11-10O17.1, AC008132.13, RP11-809N15.3, CFAP107, HHIP, PLIN5, CFAP52, NOX5, STRC, TAF1L, CATSPERG, C4orf36, LCTL, MYO3B, TSPAN10, SLC27A5, ZNF843, CD300LG, TMEM116, SLC19A4P,
RP11-308D16.2, CYP4F3, ZNF876P, ZNF850, KLRD1, C4BPB, CTD-3006G17.2, TPH2, RP11-153I24.5, TRIM59, TCF23, SEC14L6, MOGAT3, RDH16, TAC4, ADGRD2, ANKLE1, SLC22A2, RP11-2J18.1, H2BC26, BMS1P4, WNT16, AL023875.1, MARVELD2, FBXL18,
GALR1, RP11-762H8.2, EYS, AACS, IKZF3, ZC3H11D, CFAP92, SLC60A1, ZNF774, RAD54L2, RP11-428G5.7, AC005281.1, UGT2B15, ACKR2, C12orf60, LRRTM4, RP11-583F2.1, CDC20B, SYCP1, FAM221A, MLANA, SFXN2, PIWIL3, ADGRF1, ZNF785,
CLEC4M, ZNF619, RP11-2I17.1, CASP16P, AC073333.1, POU2F3, PCDHB11, WDR31, GSG1, MCF2L2, WTIP, ZNF527, SAMD7, PGBD4, FUT2, PMCHL1, TOGARAM2, ZNF439, RP11-805L22.2, PRDM14, KIAA2012, UNC13C, RP11-169L17.3, MTND2P12, IYD,
FAM106A, PKD1L2, RP1L1, SLIRP-OT1, ATP5F1AP10, AC000095.12, HSD17B2, GNB5, DUX4L26, SPATA4, RP11-432M8.5, FAM182B, AC017081.1, AC017081.3, TPD52L1, TYRO3, HOGA1, SPATA21, ZNF490, G2E3, STAP2, TUBGCP4, TMPRSS3, PPP5D1P, TRMT10B,
SSX7, FCRL3, AL138479.3, ALG14, CHRM5, KCNE4, TTC22, FUT1, IRAK1BP1, HINFP, CTD-2521M24.4, GDF5-AS1, ACSBG1, AC138517.6, DUX4L17, SLC35D4, AQP11, PIDD1, LINC00431, TAT, TMEM78, NCMAP, TMEM220, LMOD3, RASEF,
CCNB3P1, GNRHR2, OLA1P3, TMEM105, SLC26A4, CCDC169, ORC4, AP4S1, RP1-76C18.1, MYH7B, ZNF90P3, PCDHGA1, LRRC18, STK31, PATE4, EPHX2, SCRG1, CNTRL, PARD6B, AP005901.1, KRT15, YWHAQP5, CFTR, UBE3D, BHMT,
RP11-111M22.2, FAM153B, FAM209A, NDE1P2, XKR9, LCLAT1, SIGLEC8, CFAP74, HYKK, TRIM72, DYNAP, SPINK9, TMEM213, NXNL2, SCLY, ZNF70, EVPL, CCN6, DNM1P51, RP11-432M8.2, IQCF1, HTN1, AC004980.8, SCN7A, PRR27,
SLC25A45, SLC2A11, BLK, CCDC27, CTD-2026D20.3, GSTT4, NPFFR1, ACAD11, PGCKA1, POTEI, ABCC9, RP1-130L23.1, ELAPOR1, FGD5P1, AMN1, CRPPA, TMEM17, PCDHGB1, BCAS4, MYLK3, GSTO2, MIXL1, RP5-994D16.11, CHAF1B, KIR3DX1,
RP11-241F15.3, TFAP4, MMS22L, AC010287.1, PLA2G4E, GDPD1, ZNF829, PLG, HTN3, RP11-216M21.1, RPL21P120, KCNV1, CYP3A5, ZNF483, RP11-386I23.1, POTEC, CICP27, AC092933.4, EFCAB6, OPRD1, HERC2P8, TRBJ2-2P, CABP1, RP1-274L7.4, AC156455.2

Transcription factor: ZNF492 (zinc finger protein 492)
